# TMEM111

Organism: Homo sapiens
Source: Enrichr library BioPlex 2017
Set type: proteins that physically interact with the named protein or belong to its complex
Resource: http://bioplex.hms.harvard.edu/

Genes (17):
- IFNA21 (interferon alpha 21)
- SLC4A8 (solute carrier family 4 member 8)
- SLC18A1 (solute carrier family 18 member A1)
- EMC7 (ER membrane protein complex subunit 7)
- TRDN (triadin)
- PDIA4 (protein disulfide isomerase family A member 4)
- SLC17A2 (solute carrier family 17 member 2)
- EMC9 (ER membrane protein complex subunit 9)
- EMC2 (ER membrane protein complex subunit 2)
- ENPP6 (ectonucleotide pyrophosphatase/phosphodiesterase 6)
- MMGT1 (membrane magnesium transporter 1)
- GNRH1 (gonadotropin releasing hormone 1)
- EMC10 (ER membrane protein complex subunit 10)
- SCGB1D1 (secretoglobin family 1D member 1)
- CSGALNACT2 (chondroitin sulfate N-acetylgalactosaminyltransferase 2)
- EMC4 (ER membrane protein complex subunit 4)
- EMC1 (ER membrane protein complex subunit 1)
